Organism: Homo sapiens
Source: GenCC gene-disease validity submissions

Genes (1):
- GAA (alpha glucosidase): supportive (autosomal recessive, Orphanet)

Disease: glycogen storage disease due to acid maltase deficiency, late-onset
Identifier: MONDO:0018485
